Factor: RBFOX2 (RNA binding fox-1 homolog 2)
Species: Homo sapiens
Database: ChIP-Atlas target genes
Method: ChIP-seq peaks within 1 kb of the transcription start site, averaged over public experiments; at most 1,000 genes are listed

Genes ranked by mean peak score (1000):
DCPS, HEMK2, ICE2, ALG1, MANBAL, SGF29, CFAP410, NUBP1, GOSR2, SMG5, LUC7L, LZTR1, CSRNP2, FAM53C, CDC25C, TTPAL, RAD50, NOB1, TAF15, NCOA5, SDCBP2, RANBP2, DTD2, POLR2J3, NXF1,
UBE2V2, HUS1, CSNK2A1, TUFT1, USP42, CASC3, AARS2, CCDC43, ZNF148, MRPL15, CTNNB1, HAUS4, RSPH3, VAMP1, GTF2H5, POLR2C, KATNBL1, ZNF248, INO80C, RBM12, CPNE1, ORC5, DDX19A, H4C11, TRPC4AP,
XKR9, LACTB2, IBA57, TVP23B, MAK16, PCCB, SLC25A4, MMAA, PARL, GLG1, ERN1, ZNF627, C2orf42, HMGCS1, POLE4, HMGCL, EIF2AK1, GCFC2, DYNLL1, DCAF8, NAGK, PRMT5, MICU2, PSMD12, AGK,
PTPN1, DPP8, PSME3, TOMM22, MRPL39, VPS29, RAD9B, SPTAN1, SPG11, NUP160, ASCC1, ANAPC16, FAM120B, SMIM12, SNRNP70, MTX2, UQCC2, RBM28, CCNDBP1, CZIB, GGA2, THUMPD3, SNF8, SDHAF4, COMMD1,
CCT4, JAGN1, ETFA, UFL1, ACYP2, EIF4A3, PRDX1, NANS, SCFD1, POLR2D, SERPINB9, FAM133B, SAR1B, BAIAP2, CALM1, H4C12, HEXD, SEPSECS, RUSF1, NBN, GSTK1, DARS1, TVP23C, DPY30, LRCH3,
PHOSPHO2, CFAP210, DELE1, DDX19B, TGOLN2, DENR, TATDN1, NDUFB9, CUL7, MTMR2, NOL10, TRAF6, RAG1, MYH7B, GSS, SNRNP200, TSG101, PON2, KANSL3, SERPINB1, OAZ3, MRPL9, SIL1, FASTKD4, SYS1,
TPCN1, DRC10, NTMT1, LRRC59, NFU1, RMDN1, HEXIM2, PARS2, TBC1D22A, CPT2, SLC35B3, MAGEF1, ITFG2, ZNF770, CTBS, ZNF721, PIGG, ABCD4, RNF19B, POMP, HM13, LSM2, PITRM1, HEATR5A, ZDHHC4,
RPL5, ARL14EP, NCBP3, MRPS35, ZNF23, DOHH, FER, SF3A1, CCDC157, SDCBP, XRN2, SPTLC1, ATG7, TMEM186, PMM2, SMN2, SMN1, REPS1, ASL, JPT1, TMEM41A, ZKSCAN1, SRA1, COG2, XPC,
LSM3, GTF2B, CLASRP, ZNF589, C5orf24, AFF1, RRN3, FBXO4, FBXO21, EFHC1, AHCYL1, PRKAG1, LRPPRC, DNAJA1, APTX, TJAP1, RBL1, GTF3C6, PARK7, MFAP3, FAM114A2, USP40, FEM1C, CALR, PDHB,
DDX50, POLR2J, STK16, GLB1L, LMAN1, PIK3R3, LUC7L3, IPO9, URGCP, UBE2D4, MTRFR, TMEM128, PMPCB, UTP4, DPH5, DERPC, CHTF8, USPL1, HMGB1, MFF, ACSL3, GLO1, TOP3B, PLEKHM3, AARS1,
STK4, EIF2D, TARDBP, TSEN15, PPIL2, MRPL58, ASNS, TUBGCP5, TSTD3P, HINT2, LIMS1, PRPF19, ACADM, MTHFS, LYPLAL1, PSMD3, SKP1, TSN, AKIRIN1, PSMD8, UBOX5, TBL2, FASTKD5, TMEM260, TANGO6,
YAE1, C16orf46, PIP4K2B, NFKBIZ, NEK9, SRP68, NQO2, DDX1, DDX23, ENOX2, RBBP6, KLHDC4, CWC25, HDAC4, ZNF326, KATNA1, UMPS, RPP38, MPI, TMEM242, UBE2Z, NUDT15, ZNF778, PAIP2, SLC35H1,
GOPC, TRIP11, NUDT1, MRM2, TAF7, WASHC4, PARPBP, NUP37, BORCS5, FUCA2, TRIAP1, NCAPH, ADARB1, SECISBP2, MOB1A, FOCAD, RPS20, TAF3, FBXW2, NUDC, TAF9, RAD17, AK6, FAM161B, COQ6,
STYXL1, NET1, CST3, ZNF181, SUMF2, ADPRS, CLCC1, ATP5F1B, TARBP2, TMEM106B, PTPN2, PHACTR4, BECN1, NCOA3, MARCHF7, SEC14L1, MRPL10, LRRC46, BCKDHB, PPP1R2, PPT1, AKR1A1, THOC1, GHITM, THUMPD2,
IPO11, CSE1L, SLC5A6, ATRAID, PSMD7, NPRL3, KDM3A, TMEM222, P4HA1, ITGAV, YIPF6, SLC30A5, NAE1, NDUFAB1, SACK1D, GTF2H2, XRRA1, SPCS2, ARL8B, LATS1, EEF1AKMT2, GGCX, TMEM214, WDR43, RBAK-RBAKDN,
RBAK, SEC13, ZAR1L, BRCA2, SVBP, ERMAP, RBMXL1, KYAT3, ZNF565, ZNF146, GRPEL2, DYNLT2, ERMARD, NRBF2, DENND6A, NFYC, NDUFS3, KBTBD4, BRAP, ACAD10, STAM2, MRPL48, DNAJB1, TECR, COX18,
KAT8, ENOSF1, LNPK, MAN2C1, CTR9, GNPAT, FSAF1, RINT1, PPIB, LSR, UBE2D1, H4C3, TRIM25, GTF2H2C, RPS16, AGL, ABCF1, STK11IP, RPS3, RPAP2, GLMN, PPP1R8, TEFM, KICS2, PYURF,
PIGY, HERC3, LAMTOR1, LSM5, AVL9, ZNF487, TM2D1, NABP1, MED15, SLC38A10, MDM4, TEX14, RAD51C, SRPRB, PGBD2, EXOSC3, TIGD2, RLF, YWHAQ, ATG10, TRIM28, EPHX2, TMED9, AGPS, SUPT3H,
COQ5, RETSAT, WDR47, OAT, TOMM34, R3HDM2, CHMP4A, PNPO, STIP1, MARS1, ARHGAP9, UQCRC1, EXOSC10, SPTSSA, C1orf53, LRRC37A3, VAMP7, ATL2, SIAH1, ETNK1, SRSF10, DIABLO, TCAIM, ARFGEF2, ZNF219,
MTCH2, SARAF, PNPT1, TMEM256, VARS2, DESI2, COG3, EIF3M, DDX59, ARL6IP1, GOLGA4, CLINT1, MAT2B, RIMOC1, NT5DC1, OGDH, MCUR1, REXO5, PTCD3, POLR1A, ERI2, SLC7A6OS, PRMT7, NRF1, C16orf95,
CEP350, UGGT1, TNPO1, NDUFV2, ADSL, RBM6, POMZP3, STARD4, COQ9, CIAPIN1, KDSR, GTF2H2C_2, ZNF485, RPL22, SOD1, PDRG1, NCOA4, RBM34, SPRYD3, CENPBD1P, PRKRA, PJVK, ZDHHC7, WASF2, TAF1B,
DCUN1D5, SPPL2A, MRPL17, NDUFAF1, ZNF24, MALSU1, SDC4, GATAD1, ZKSCAN2, CCT8, PPP1CC, PBRM1, GNL3, ENGASE, CCNC, LASP1, ATP5MC3, TERF2, APMAP, DNPH1, TOR1B, NUP133, ARPC3, IMPDH2, POLG,
RBM18, MRRF, MKRN2, TXNDC15, HDDC2, C21orf91, MPHOSPH10, MCEE, ACBD3, MAPKAP1, BUD13, FBXL12, ZNG1E, SRBD1, OPA1, DIMT1, ARCN1, FAM3C, APLP2, SUMF1, TMEM14B, CRCP, USE1, RABIF, ZNF384,
MRPL33, ZNF621, PACRGL, RNF14, TMEM39B, EEF1AKMT4-ECE2, EEF1AKMT4, ALG3, BNIP2, BRK1, NOP53, ANGEL1, RPAP1, RFX3, CRBN, MYDGF, DNAJA2, ZNF202, ZNF397, NUP58, PCIF1, SDHAF3, TMSB10, IMMT, SNRPB,
ARL5A, MRPL3, TTC17, HEXA, ATOX1, WIPF2, ELAC1, INPP5F, CSKMT, C11orf98, MTHFD2, AKAP9, DUS2, DDX28, ZNF124, DPY19L3, PAXBP1, UNC50, COA5, MON2, LMTK2, KRCC1, RNF114, MESD, PDXDC1,
BTBD10, WASHC2C, UBXN2B, DDX46, YLPM1, UBAP2, AMZ2, COPB1, RARS2, ORC3, DNAH14, RHEB, GORASP2, RPS10-NUDT3, RPS10, ZNF501, WSB1, MKS1, RSRC1, NEU1, ATP5F1A, BLOC1S6, VCPKMT, PARP4, NR1H3,
ACP2, EBAG9, PDCD6IP, THNSL1, CYP20A1, ATRN, CHMP7, ZCCHC4, TMEM170A, WDR70, TBC1D7-LOC100130357, TBC1D7, PCTP, MAPK14, DHPS, SUCLG2, CYCS, CENPH, PIGU, KAT7, MCCC2, PEX3, ADAT2, GARS1, DUS4L-BCAP29,
DUS4L, COG5, KIDINS220, DNAJA3, RLIG1, APPBP2, BCDIN3D, GTF2H3, EIF2B1, INTS5, RPN1, SMAD4, PRPSAP1, PPP3CB, RIOK1, CAGE1, LTV1, KIAA1191, ZCCHC9, COQ10A, RMDN2, YBEY, MCM3AP, DNAJB12, CMTR2,
KIAA1958, HSDL2-AS1, PARP1, CLN5, WDR4, RNPS1, LSM8, POLR3B, ATR, TUBD1, RPS6KB1, VHL, SHCBP1, PDCD6, ATIC, USP28, NUDT7, NRL, STMP1, ZNF33A, POR, PIK3C2A, ZZZ3, ETV3, EIF4EBP2,
MTHFD2L, MCU, RAB11A, BOD1L1, ADPGK, KPNA5, ANAPC5, ATP5MF-PTCD1, ATP5MF, CPPED1, TRMT11, TMX1, PROCA1, NARF, DGAT1, LEPROT, LEPR, RRP1B, HSF2BP, NAPEPLD, LRRC57, HAUS2, TRMT61B, GTF2IRD2B, PDIA3,
ATP23, MRPL21, IGHMBP2, KPNA2, ZNG1F, ZNG1C, UHMK1, UBIAD1, MOB4, ADSS2, ANXA7, PSMD9, HPD, YWHAE, ECSIT, JUP, POLR2J2, IMP3, RPN2, MROH8, NGRN, NBPF1, TARS3, TAF12, PAAF1,
COA4, PALB2, DCTN5, LCMT2, MAPDA, PLAG1, CHCHD7, PDLIM5, MSANTD2, COPS6, NSRP1, TRAM2, RFT1, RBM25, CCDC90B, PRPF38B, CCDC125, CEP20, G2E3, CHMP1B, TP53BP2, SDHC, NME6, PRPF3, FAM149B1,
ECD, MRPS5, GRB2, AHCTF1, RPS19, ZNF274, MRPS17, DCXR, HEXB, CDK12, RNF220, STXBP3, GDF5, CEP250, MED4, SOD2, SNRPD1, PTDSS1, MTERF3, MRPS18A, RNF141, SNX29, TRMO, RABGGTA, DEPDC7,
TOMM20, NUDT16, MATR3, POLR2M, LDHA, NRBP1, GTF2A2, BPHL, SAYSD1, DEPDC1B, CENPC, AGFG2, XRCC4, TMEM167A, WDR33, BAG2, XRCC2, CCNG1, PGD, SH3BGRL2, BLOC1S4, COX5A, THG1L, C8orf76, UBN2,
CHAMP1, UBE2D3, RWDD2A, PGM3, SLC25A26, KIN, ATP5F1C, GPR107, CCDC7, TF, RAD23A, TMX4, ERCC6, LRCH4, FBXO24, ARMC1, VDAC3, SEL1L, TGDS, TMEM18, ATRIP, TDG, VMA12, POLDIP2, AMACR,
ZNF614, MAPK1IP1L, ECHS1, COPG1, ZNF200, PTPRA, SPC24, SNTB2, DLC1, ADK, ZSCAN25, CMTR1, PANK2, MRPS33, ZC3H6, UBA52, LAP3, ALDH9A1, TIMM50, POLR1E, VRK2, ID2, SAE1, ZNF700, NIFK,
UBXN4, RARS1, HSP90B1, H3C13, H2BC18, CDC42, TMEM217, TBC1D22B, SSB, ZNF84, MAD2L1BP, TFG, SAXO1, RRAGA, YWHAB, AATF, ERCC4, SAP18, TAS1R1, NOL9, BLOC1S2, ZBTB49, LYAR, GPSM3, NQO1,
YEATS4, CRLS1, PSMG1, FYRD1, OST4, TIMM44, ELK4, ASH2L, PPIL4, FAM13B, EIF3A, FUS, DNAJC25-GNG10, DNAJC25, NOCT, API5, TRIM27, FANCA, FAABTP, TCF25, C8orf33, ZNF451, IWS1, SF3B4, MIB2,
NOP14, GRK4, ZMYND12, PPCS, CCDC30, EEF1AKMT1, NOL7, INTS10, PSMG2, CEP76, SRCAP, RNASEH1, LOC730183, MYSM1, FDXR, IER5L, CEP192, LRPAP1, NIPA2, POMK, C14orf119, ACIN1, KIAA1586, CNIH1, XTBD1,
RSL1D1, NUMA1, LRTOMT, PSAT1, ARHGAP35, RPS28, NDUFA7, DNAJC27, OLA1, LOC100289561, SOAT1, PPRC1, PDSS1, RFC5, TRNT1, PGS1, OSCAR, NDUFA3, ATP6V1B2, TMEM263, SFT2D3, SELENOT, IMPACT, DIDO1, TMEM267
